Organism: Canis lupus familiaris
Source: Gene Ontology annotations
Aspect: biological process
Evidence codes: IEA electronic annotation; IMP mutant phenotype

Genes annotated directly (1):
- INPPL1 (inositol polyphosphate phosphatase like 1): involved in, IMP PMID:27926875

Genes annotated directly: involved in, IEA (6):
- XIRP2 (xin actin binding repeat containing 2)
- EVL (Enah/Vasp-like)
- CSF3 (colony stimulating factor 3)
- PFN1 (profilin 1)
- C9orf72 (C9orf72-SMCR8 complex subunit)
- FCHSD2 (FCH and double SH3 domains 2)

Further genes annotated to more specific terms (155):
A0A8I3N0P9, A0A8I3NQG6, A0A8I3NXL7, A0A8I3P6S3, A0A8I3PNN9, A0A8I3RRG9, A0A8I3RV69, ABITRAM, ABL1, ACTN2, ADD1, ADD2, ADD3, ALOX15, AP1AR, APOA1, ARAP1, ARFGEF1, ARFIP1, ARFIP2, ARHGAP18, ARHGAP28, ARHGAP35, ARHGEF10, ARHGEF10L,
ARHGEF18, ARPC5, ARPC5L, ARPIN, ASAP3, AVIL, BAIAP2, BAIAP2L1, BAIAP2L2, CAPG, CAPZA2, CAPZA3, CAPZB, CARMIL1, CARMIL2, CARMIL3, CCDC88A, CCL21, CCL26, CDC42EP1, CDC42EP2, CDC42EP3, CDC42EP4, CDC42EP5, CFL2,
CGNL1, CORO1A, COTL1, CRACD, CTTN, CYFIP1, CYFIP2, CYRIA, CYRIB, DBNL, DLC1, DNAI3, EPHA1, ESAM, F2RL1, FCHSD1, FER, FERMT2, FHOD1, FHOD3, FLII, GBA2, GMFB, GMFG, GPR65,
GSN, HAX1, HCLS1, HIP1R, INPP5K, KANK1, KANK2, KANK3, KANK4, LATS1, LIMA1, LIMCH1, LIMK1, LMOD1, LMOD2, LMOD3, LOC106558389, LOC612266, LPAR1, MTPN, MTSS1, MYADM, MYOC, NCK1, NCK2,
NCKAP1, NF2, PDXP, PFN2, PFN3, PHLDB2, PICK1, PLEK, PLEKHG2, PLEKHH2, PPM1E, PRKCD, PRKCE, PRKN, PTK2B, PYCARD, RAB40B, RAPGEF3, RASA1, RGCC, RHOC, RHPN1, RHPN2, SCIN, SERPINF2,
SH3BP1, SH3PXD2B, SNX9, SPTB, SPTBN1, SPTBN2, SSH1, SSH2, SSH3, SVIL, SYNPO, SYNPO2, SYNPO2L, TESK1, TGFB3, TMOD1, TMOD3, TMOD4, TSC1, TWF1, TWF2, VASP, VIL1, VILL, WASF1,
WASF2, WASF3, WASHC5, WDR1, WHAMM

GO term: regulation of actin filament organization
Any process that modulates the frequency, rate or extent of actin filament organization.
Identifier: GO:0110053
Parent terms: is a regulation of actin cytoskeleton organization; is a regulation of supramolecular fiber organization
Regulates: regulates actin filament organization
Child terms with annotated genes: regulation of actin polymerization or depolymerization (104); regulation of actin filament bundle assembly (51); regulation of actin nucleation (21)
